Organism: Homo sapiens
Source: miEAA, GO Annotations indirect mature

microRNAs (55):
hsa-miR-103a-3p hsa-miR-107 hsa-miR-1245b-3p hsa-miR-1250-3p hsa-miR-1276 hsa-miR-1289 hsa-miR-142-3p hsa-miR-153-5p hsa-miR-15a-5p hsa-miR-15b-5p hsa-miR-16-5p hsa-miR-186-3p hsa-miR-186-5p hsa-miR-195-5p hsa-miR-198 hsa-miR-205-5p hsa-miR-2113 hsa-miR-30a-3p hsa-miR-30d-3p hsa-miR-30e-3p hsa-miR-32-3p hsa-miR-32-5p hsa-miR-324-5p hsa-miR-330-3p hsa-miR-33a-5p
hsa-miR-33b-5p hsa-miR-34b-3p hsa-miR-3620-3p hsa-miR-3657 hsa-miR-3942-3p hsa-miR-424-5p hsa-miR-4267 hsa-miR-4310 hsa-miR-4311 hsa-miR-4464 hsa-miR-4669 hsa-miR-4699-3p hsa-miR-4729 hsa-miR-4748 hsa-miR-497-5p hsa-miR-5087 hsa-miR-5100 hsa-miR-5591-3p hsa-miR-5696 hsa-miR-579-3p hsa-miR-583 hsa-miR-586 hsa-miR-598-3p hsa-miR-648 hsa-miR-660-5p
hsa-miR-664b-3p hsa-miR-6793-3p hsa-miR-6838-5p hsa-miR-6865-3p hsa-miR-7157-5p

microRNA set: glucocorticoid catabolic process (GO:0006713)
